Organism: Homo sapiens
Source: Harmonizome dataset DISEASES Text-mining Gene-Disease Association Evidence Scores
Set type: disease
Association: gene-disease associations from automated text-mining of biomedical literature
Measurement: association by text-mining

Genes (18):
- COL2A1 (collagen type II alpha 1 chain)
- GALNS (galactosamine (N-acetyl)-6-sulfatase)
- LAX1 (lymphocyte transmembrane adaptor 1)
- FGFR3 (fibroblast growth factor receptor 3)
- COMP (cartilage oligomeric matrix protein)
- COL10A1 (collagen type X alpha 1 chain)
- DDR2 (discoidin domain receptor tyrosine kinase 2)
- ASPN (asporin)
- COL3A1 (collagen type III alpha 1 chain)
- SEMA3A (semaphorin 3A)
- IHH (Indian hedgehog signaling molecule)
- HTRA1 (HtrA serine peptidase 1)
- FLNA (filamin A)
- COL1A1 (collagen type I alpha 1 chain)
- RUNX2 (RUNX family transcription factor 2)
- MMP13 (matrix metallopeptidase 13)
- COL1A2 (collagen type I alpha 2 chain)
- GGT2P (gamma-glutamyltransferase 2, pseudogene)

Gene set: spondyloepiphyseal dysplasia congenita
OMIM mapping confirmed by DO. [SN]. (Human Disease Ontology, DOID_14789)
